# hsa-miR-188-5p

Organism: Homo sapiens
Source: Harmonizome dataset TargetScan Predicted Conserved microRNA Targets
Set type: microRNA
Association: target gene-microRNA associations predicted using conserved miRNA seed sequences
Measurement: association by computational motif search

Genes (208):
PHF3, RICTOR, NMNAT3, RSPO3, ATXN7, FBXO9, TMEM39A, DLG5, SEMA4B, FUBP3, FOXN2, MAGI1, CCNT2, CCDC6, ILRUN, CD2AP, HDAC9, IL13RA1, BAIAP2L1, TAB3, C9orf72, KCNG3, NBEA, FBXO45, MARCKS,
ZFP91, FRMD5, PDIK1L, NEK6, SRSF7, TOMM70, PCDH9, MAFB, MAP3K3, NPAS3, SPRED1, KMT2C, MGAT3, ILF3, GET4, FBXW7, PTEN, AP1S3, EVI5, ZNF654, HNRNPA2B1, MAP1LC3B, ELOVL6, SELENOT, FNIP1,
GOLPH3, RAP2C, PCYT1B, SUZ12, RBFOX2, TRIP12, RNF170, CATSPER2, WDFY3, TASOR, CX3CR1, GUCD1, ROBO2, JARID2, ZNF281, USP47, PCMT1, BCL9, ELAC2, ZFHX4, RNF44, SLC30A7, CPNE8, SLC12A6, EMP1,
SCRT2, UHRF1, MYT1L, CPT1A, TMEM50B, RBM23, SLC22A3, SOS1, MKLN1, ANKRD12, RPS6KA3, LAMA4, SEL1L, RNF103-CHMP3, CHMP3, ZSCAN29, SLITRK4, DNAJB1, TFEC, TNFSF4, PPP1CC, ACSL3, RNF185, MSX1, CBFB,
HYCC1, SOX4, MAP2K4, NRG3, YWHAZ, TPPP, ESR1, CRKL, IGLON5, UBE2I, UBN2, NRP2, CTNNBIP1, ZBTB44, GLIS3, TCF20, SNN, DSG3, PDE4A, OSBPL9, STX6, NTM, LRRFIP1, PKD2, BEND4,
COA4, NIPBL, FAM117B, TMEM201, RAD23B, CDC25B, SLC24A2, RRAS2, LRRTM3, IGF2BP2, PPP6R3, ACER2, KPNA3, CORO2A, RAD51D, MAPK8IP2, NKD1, AGFG1, P4HB, SEMA4D, ST3GAL3, H3-3B, OPRK1, KLF12, MAP3K9,
MIDEAS, TIGAR, UBR7, ARL5B, MAPK1IP1L, ZFTA, CHST8, EPC2, CHTF8, ZC3H12C, GIGYF2, SMG1, SENP1, ABLIM3, SP3, TET1, NSD2, BCL11B, DCX, AAK1, SMAD2, RAB14, EIF4A1, TMEM135, PANK1,
LSM12, MDK, PIP4K2A, PALM2AKAP2, LCOR, ILDR2, ETNK1, ATXN1, SLC12A2, NSUN4, KIF1B, CLIC5, ATP6V0A2, IL6ST, TET2, LRRC8C, IL16, KPNA1, SLCO3A1, LIN28A, EFNB2, MEX3A, ELK1, ONECUT2, VPS53,
CUX1, SYNCRIP, ELK4, ATXN1L, GATAD2B, DCC, NEMP1, RIMKLA

Link: http://www.targetscan.org/cgi-bin/targetscan/vert_70/targetscan.cgi?mirg=hsa-miR-188-5p
